SUN1
Homo sapiens, miEAA, NPInter precursor

microRNAs (3):
hsa-mir-181c hsa-mir-181d hsa-mir-194-2
